mmu-miR-2182
Mus musculus, Enrichr library TargetScan microRNA 2017

Set type: predicted targets of a microRNA
Resource: http://www.targetscan.org/

Genes (504):
Nanp, 2900026A02Rik, Rbm33, Usp12, Bri3, Akr1b1, Celf2, Ttc9, Gosr2, Mthfd2, Csf2rb, CHRFAM7A, Zfp385c, E2f3, Spock2, Fgf1, Timeless, Dpy19l1, Stmn1, Mmp19, Mtdh, Ppil6, Nxpe3, Stk24, Tmem121b,
Tnrc6c, Cdc27, Arl3, DEFB118, Dcun1d4, Prpf4, Rere, Kmt5b, Mlec, Kdsr, Cisd2, Fcrl1, Herpud1, Asb4, Enox1, Atp2c2, Zfp704, Asic1, Maml3, Fgf14, Nmt1, Mef2c, Apba1, C2cd2, Dlx2,
C19ORF12, Cdc42ep4, Adamts3, Entpd7, Snx29, Pcmt1, Ablim3, Pou2f1, Pcnp, Sestd1, Ide, Arhgap11a, Thbs3, Mapk6, Xrn1, Atg14, Usp37, Mdm4, Negr1, Cstf1, Nxph3, Kcnq2, Pdcl, Hs2st1, Cnksr2,
Tent2, Cep19, Fcgr4, Jade1, Foxd4, Fbln1, Dcaf7, Ap3s2, Mvb12b, Marchf4, Ppp2r2a, Pwwp2a, Rassf8, Cdc42bpb, Fkbp4, Gdap2, Bicral, Ypel1, Bean1, Nynrin, Ppp2r3a, Vipr2, Ccdc93, Hipk2, Cdc42se1,
Asphd2, Pkp3, Srrm4, Ccdc117, Tcf20, Tap1, Psmd11, Sdc4, Atxn1l, Mtor, Tal2, Ppp2r5c, Ube2e2, Sez6l, Rcan2, Usf1, Mylk4, Lima1, Unc5c, Rab3d, Gpr55, Sel1l, Ankrd33b, Slc12a5, Naif1,
Hsdl1, Slc2a10, Cilk1, C2ORF72, Zfp148, Ip6k3, Bend3, Slc26a7, Tmem186, Rptor, Atp11a, SSX4, Ppp2r1b, Hoxb4, Pom121, Usp13, Kdr, Cgnl1, Lsm2, Ddc, Dpysl2, Txnrd1, Mcrip1, Hdhd2, DEFB106A,
Dhcr24, Psma5, Gpc6, Dgki, Snx6, Cables2, Rab15, Syn2, Sytl2, Qtman, Foxo3, Foxd2, Josd1, H2ax, Nrl, Sh3bp5l, Cdc42se2, Peg3, Lzts1, Txndc5, Traf3, Ehf, Pcdh19, Atmin, Nudcd3,
Matn1, Shb, Cep170b, Ddr2, B4galnt1, Tbc1d10b, Trim9, Saxo6, Ttc27, Grap2, Kcnip2, Arnt2, Eif1b, Pbx3, Atg16l1, C15ORF38-AP3S2, Vash2, Grk3, Ston1, E2f6, Dcaf10, Ube2g2, Scn2b, Atp10a, LAMB4,
Vsir, Osbpl2, Ptprs, Gpr12, Scamp5, Tead1, Acsl4, Sox7, Kars1, FCGR3B, Ciita, Pole3, Tmem43, Lratd1, Btg1, Mtus2, Cers3, Pfdn1, ZNF831, Angptl7, Nol9, Ube2f, Ppp6r3, DEFB106B, Glud1,
St8sia1, Cspg4, N4bp1, Hoxd3, Cramp1, Deptor, Coxfa4l2, Rhbdd1, Ppm1k, Cask, Otogl, Ermp1, Dipk1c, Ptprc, Nsg2, Btbd9, Pkia, Mrps34, Amotl1, Faim2, EPPIN-WFDC6, Cmtr2, Nudt3, Akna, Atp6v1b2,
Chrna7, FOXD4L1, Hlx, Sema4d, Srgap2, Slc24a1, Ctnnd1, Kcne3, Snai1, Srm, Micos10, Carhsp1, Celf1, Zdhhc1, Plcb3, Calu, Zpld1, Sdc3, Rnmt, Uqcc1, Lfng, Popdc1, Ambra1, Snx22, Tmem19,
Lhfpl3, Ptprq, Prkag1, Sh3glb1, Hmgn1, Myo1b, Disp3, Rac2, RPS10-NUDT3, Acbd3, Kif16b, Get4, Tyw3, Hephl1, Cdv3, Ubl3, Il17ra, Ctns, Tram2, Ap2a1, Stk38, Sptbn4, Pkm, CXORF40A, Vamp2,
Klf13, Zfp322a, Fat3, Rnpepl1, Msrb1, Fnbp1, Selenoi, Hdlbp, Chuk, St6galnac2, Slc49a4, Susd4, Tcf4, Slc11a2, B3galnt1, Cnot7, Ptprd, Ppp1r3d, Gpc4, Foxn3, Igdcc3, Gopc, Icam2, Prtg, Iffo2,
Rrp1b, Utp25, Ubxn10, Gorasp2, ZNF623, Uap1l1, Scd1, ZNF395, Col11a1, Arhgef12, Prkch, Stxbp5, H1f10, Arid2, Epg5, FOXD4L6, Vsx2, Rap2b, Tor1aip2, Tll2, Ero1a, Prph2, Tmem259, Eya3, Isca1,
Rbm47, Papln, Cdh2, Tollip, Thrb, Epc2, Peg10, Trim67, Dnajc5g, Rps6kl1, Clybl, Il17c, Trim66, Hnrnpab, Lmtk2, Pcbp2, St3gal1, Parp11, Kctd21, Apln, Atp13a3, Kctd5, Pml, Gns, Pi4k2a,
Islr2, Zscan29, Cd44, Cyth1, Senp5, Smad9, Slc35b4, Wdr5, Otud6b, Peak1, Zswim6, Csf1, Katnal1, Dnal1, Calm1, Glg1, Adat2, Minar1, Apold1, Myocd, Ppara, Tifa, Git2, Usp31, D5Ertd579e,
Mbd2, Slc22a15, Srprb, Srgap1, Gle1, Clcc1, Etnk1, Mef2a, Fbxl2, Bcdin3d, Tgfb2, Trim47, Snx18, Lonp1, Lysmd3, Pdrg1, Dcaf5, Csnk1g3, Hsd17b6, Tfeb, Sox6, Mapkbp1, Rcor3, Csrnp3, SSX4B,
Rims3, Ppp1r3b, Pxylp1, Rhoh, Tbc1d5, Zfp46, Dock7, Gjc2, Samd12, Nkiras2, Utp15, Psen2, Tmem50a, Fzd2, Alx4, Aqp6, Rbpms, Nkx2-2, Acox1, N4bp3, Ppm1h, Ccdc124, Zcchc14, Myh10, Cnga3,
Cmtm4, Fbxo46, Neurl1a, Nedd4l, Ccdc28a, Spg21, Kpna4, Stip1, Cdc50b, Map4, POM121C, Tent4b, Nfe2l1, Sox11, Bmf, Scrib, Setbp1, Tatdn2, Ppp3ca, Camkv, Cdh12, Slit1, Baz2b, Sufu, Phf21a,
Akap10, Eif5, Bcl2l11, Cd300lf, Pank1, Xylt1, Shf, C5ORF63, R3hdm4, Cbr4, Cfap97, Nt5dc3, Polr3e, Rpp14, Arl4c, Mapkapk3, Mtx3, Psme3, Kcna1, Fam171a1, Tenm4, Trpv4, Nppa, Bend4, Flt1,
Cbx7, Col7a1, Taok1, FOXD4L3
